Bluetongue virus (serotype 11 / isolate USA): curated Gene Ontology annotations
Source: UniProt-GOA
Evidence codes: ISS sequence or structural similarity

host cell Golgi apparatus (cellular component, GO:0044177)
- Segment-10 (Non-structural protein P8): located in, ISS

host cell plasma membrane (cellular component, GO:0020002)
- Segment-10: located in, ISS

ATP hydrolysis activity (molecular function, GO:0016887)
- Segment-9 (Helicase VP6-A): enables, ISS
